Organism: Saccharomyces cerevisiae S288C
Source: Saccharomyces Genome Database phenotype annotations (part 2 of 3)

Genes whose perturbation gives this phenotype, continued:
- MNN4: unspecified, classical genetics, increased expression of a filamentous MAPK-pathway dependent growth reporter, FUS1-HIS3, in the abse PMID:38560781; unspecified, classical genetics, increased fMAPK activity based on increased expression of a fMAPK-pathway dependent reporter, FUS1-l PMID:38560781
- SIR4: null, classical genetics, increased expression of COS10 mRNA, assayed by qPCR PMID:37042812; null, classical genetics, increased expression of COS5 mRNA, assayed by qPCR PMID:37042812
- PRP45: repressible, classical genetics PMID:12554883
- ATG2: null, classical genetics, rapamycin, Following 1 hr rapamycin treatment, mRNAs enriched in the vacuole (HOM2 and HIS5) showed 3- to 4-fol PMID:33875662
- UTP11: repressible, classical genetics PMID:15489292
- SIW14: null, homozygous diploid, low nitrogen (SLAD), ~2-fold increase in the levels of FLO11 mRNA relative to wt under conditions of low nitrogen availab PMID:29939992
- PHO89: null, classical genetics, ARE2 mRNA level increased 1.5 to 1.9-fold relative to wt cells PMID:32462239; null, classical genetics, CHO2 mRNA level increased relative to wt cells PMID:32462239; null, classical genetics, EAF1 mRNA level increased ~1.8 fold relative to wt cells PMID:32462239; 8 more
- MET22: null, large-scale survey PMID:16027361
- RPO31: conditional, classical genetics, semi-permissive temperature (30°C) PMID:8164651
- YVH1: null, classical genetics, modest accumulation of 27S pre-rRNA, 35S pre-rRNA and aberrant 23S rRNA processing intermediate PMID:19797078
- DIS3 (exosome catalytic subunit DIS3): repressible, classical genetics PMID:10734186; repressible, classical genetics PMID:10508172; repressible, classical genetics PMID:9390555; 4 more
- NAF1: repressible, classical genetics PMID:12242285; repressible, classical genetics PMID:12228251; repressible, classical genetics PMID:12515383
- PDR1: gain of function, classical genetics PMID:8861209; gain of function, classical genetics, 10-fold overexpressed PMID:8861209
- RGT2: overexpression, classical genetics, galactose (2%), increased induction of an ERK-type MAPK growth reporter, FUS1-HIS3, in a ste4 null background to bia PMID:33335117
- HAP1: overexpression, classical genetics, increased expression of CYC1 and ROX1 mRNA, genes involved in respiratory metabolism, during chemost PMID:29468124; overexpression, classical genetics, increased expression of SOD1 and YHB1 mRNA, genes involved in respiratory metabolism, during chemost PMID:29468124
- SKM1: null, classical genetics, anaerobic conditions, mimicked by hem1 null PMID:19793923
- MRD1: repressible, classical genetics PMID:11884397
- DGA1: null, classical genetics, ~ 10-fold increase in expression of ERG20 mRNA using qRT-PCR PMID:32058036; null, classical genetics, ~ 2.5-fold increase in expression of ERG9 mRNA using qRT-PCR PMID:32058036; null, classical genetics, ~ 2.7-fold increase in expression of ERG1 mRNA using qRT-PCR PMID:32058036; 3 more
- SET2: unspecified, classical genetics, stationary, upregulation of DSE1 mRNA in the aged set2-2KR mutant in contrast to wt where it downregulated PMID:37796660; unspecified, classical genetics, stationary, upregulation of DSE2 mRNA in the aged set2-2KR mutant in contrast to wt where it downregulated PMID:37796660; unspecified, classical genetics, stationary, upregulation of EGT2 mRNA in the aged set2-2KR mutant in contrast to wt where it downregulated PMID:37796660; 2 more
- ASF1: null, classical genetics PMID:22553361
- MAF1 (RNA polymerase III-inhibiting protein MAF1): null, classical genetics PMID:11438659
- ADH1: null, classical genetics, 15.84-fold increase in expression PMID:33502852; null, classical genetics, 9.52-fold increase in expression PMID:33502852
- NOP19: repressible, classical genetics PMID:12837249; repressible, classical genetics, occurs soon after depletion PMID:21941128
- RPF1 (rRNA-binding ribosome biosynthesis protein RPF1): conditional, classical genetics, elevated temperature (37°C) PMID:16581791
- SSF1: null, classical genetics, significant up-regulation of CHO1 mRNA in nucleolar expansion mutants PMID:32973112
- URB1: reduction of function, classical genetics, elevated temperature (37°C), accumulation of aberrant 23S rRNA processing intermediate, and to a lesser extent aberrant 21S pre-r PMID:15208443; repressible, classical genetics, accumulation of multiple snoRNAs including: snR30, snR42, snR10, snR44, snR5 and snR36 PMID:15226434; repressible, classical genetics, accumulation of the 20S pre-rRNA precursor of 18S rRNA, suggesting a partial impairment of cleavage  PMID:15226434; 2 more
- TOP1: null, classical genetics PMID:18007593; null, classical genetics, low glucose (0.05%), significantly enhanced activation of ATG8 mRNA expression compared to wt under stress-inducing low g PMID:40427688; null, classical genetics, low glucose (0.05%), significantly enhanced activation of HSP12 mRNA expression compared to wt under stress-inducing low  PMID:40427688
- MLP1: overexpression, classical genetics PMID:10617624
- PAP2 (non-canonical poly(A) polymerase PAP2): null, classical genetics PMID:15935758; null, classical genetics PMID:15935759; null, classical genetics PMID:16373491; 11 more
- NTR2: repressible, classical genetics PMID:16357217
- PXR1: null, classical genetics PMID:12107183
- AAG1: null, classical genetics, upregulated expression of RMD9 mRNA relative to wt PMID:38713053; null, homozygous diploid, upregulation of HAP4 mRNA relative to wt; similar results in a CEN.PK haploid null mutant PMID:38713053; null, homozygous diploid, upregulation of MSN4 mRNA relative to wt; similar results in a CEN.PK haploid null mutant PMID:38713053
- CWC2: repressible, classical genetics PMID:12088152
- UTP18: repressible, classical genetics PMID:15590835
- TSL1: unspecified, classical genetics, nitrogen-limited conditions, pronounced 1.69-fold upregulation of GLN1 mRNA; further increased to 2.61-fold in the tsl1-V887A ssa PMID:41699988; unspecified, classical genetics, nitrogen-limited conditions, pronounced 1.98-fold upregulation of MEP2 mRNA; further increased to 2.61-fold in the tsl1-V887A ssa PMID:41699988
- KRR1: repressible, classical genetics PMID:11027267
- ESS1: repressible, classical genetics, 3-4-fold increase of TERRA levels at all detected telomeres (1L, 10R, 13R and 15L), upon IAA-induced PMID:41557636
- STE4: overexpression, classical genetics, galactose (2%), increased induction of an ERK-type MAPK growth reporter, FUS1-HIS3, in a ste4 null background to bia PMID:33335117; unspecified, classical genetics, increased expression of a filamentous MAPK-pathway dependent growth reporter, FUS1-HIS3, in the abse PMID:38560781; unspecified, classical genetics, increased fMAPK activity in this revertant based on increased expression of a fMAPK-pathway dependen PMID:38560781
- FRA1: null, classical genetics PMID:18281282
- RRP40: repressible, classical genetics PMID:10465791; repressible, classical genetics PMID:10734186; repressible, classical genetics PMID:10508172; 2 more
- SKI3: unspecified, classical genetics, cells have a superkiller phenotype (enhanced killing at 30 deg C) PMID:363683; null, classical genetics PMID:7739557; null, classical genetics PMID:9482746; 3 more
- CLN3: null, classical genetics, 3-4 fold increase in the levels of SRL3 mRNA in the null mutant compared to wt cells PMID:39819572
- MPP10: repressible, classical genetics PMID:9315638
- TFA1 (transcription factor TFIIE subunit TFA1): overexpression, classical genetics, galactose (2%), increased induction of an ERK-type MAPK growth reporter, FUS1-HIS3, in a ste4 null background to bia PMID:33335117
- UTP25: repressible, classical genetics, abundance of 35S pre-rRNA is increased; abundance of 18S and 20S species is decreased PMID:19806183
- SKI7: null, classical genetics PMID:10074137; unspecified, classical genetics PMID:6371496; null, classical genetics PMID:11910110; 4 more
- MSB3: null, classical genetics, increased expression of glycogen biosynthesis genes including GLG2, GSY1, GSY2, and UGP1 PMID:42033077; null, classical genetics, increased expression of mRNAs of genes involved in cargo recognition during selective macroautophagy PMID:42033077; null, classical genetics, increased expression of trehalose biosynthesis gene transcripts including TPS1, TPS2, TSL1, NTH1 and PMID:42033077
- YNG2: null, classical genetics, increased expression of FET3 mRNA in the null mutant relative to wt PMID:40087978
- RRP4: repressible, classical genetics PMID:10465791; conditional, classical genetics, elevated temperature (37°C) PMID:8600032; repressible, classical genetics PMID:10734186; 15 more
- FAF1: repressible, classical genetics PMID:15078877
- KSS1: reduction of function, classical genetics, increased expression of a filamentous MAPK-pathway dependent growth reporter, FUS1-HIS3, in the abse PMID:38560781; reduction of function, classical genetics, increased fMAPK activity based on increased expression of a fMAPK-pathway dependent reporter, FUS1-l PMID:38560781
- TRA1: null, classical genetics, stationary, upregulation of BTN2 mRNA in stationary phase mutant cells relative to wt PMID:36315064; null, classical genetics, stationary, upregulation of RGI1 mRNA in stationary phase mutant cells relative to wt PMID:36315064; null, classical genetics, stationary, upregulation of the mRNA for NuA4 component ARP4 in stationary phase mutant cells relative to wt PMID:36315064; 2 more
- EFG1: null, classical genetics PMID:12837249
- IWR1: null, classical genetics, uninduced Gcn4p conditions, similar phenotype seen for ATP16 mRNA PMID:19679657
- SIR3 (chromatin-silencing protein SIR3): null, systematic mutation set PMID:17660569
- SPP1: null, classical genetics, reduction in subtelomeric gene repression including derepression of TEL07L-adjacent genes, but less  PMID:36416860
- LSM7: null, classical genetics, reduced temperature (20°C) PMID:19806183
- SLN1: activation, classical genetics PMID:11097841
- SLX9: null, classical genetics PMID:17018574; null, classical genetics PMID:19806183
- MPP6: null, classical genetics PMID:18591258
- SPO12 (Spo12p): null, classical genetics, significant up-regulation of CHO1 mRNA in nucleolar expansion mutants PMID:32973112
- ALY1: unspecified, classical genetics, increased expression of a filamentous MAPK-pathway dependent growth reporter, FUS1-HIS3, in the abse PMID:38560781; unspecified, classical genetics, increased fMAPK activity based on increased expression of a fMAPK-pathway dependent reporter, FUS1-l PMID:38560781
- RRP5: null, classical genetics PMID:8896463
- RPD3: null, classical genetics, low glucose (0.05%), increased activation of ATG8 mRNA expression compared to wt under stress-inducing low glucose condit PMID:40427688; null, classical genetics, low glucose (0.05%), increased activation of HSP12 mRNA expression compared to wt under stress-inducing low glucose condi PMID:40427688; null, classical genetics, low glucose (0.05%), increased activation of KGD1 mRNA expression compared to wt under stress-inducing low glucose condit PMID:40427688
- TOM1: conditional, classical genetics, elevated temperature (37°C) PMID:10395901; conditional, classical genetics, elevated temperature (37°C), in addition, levels of 23S pre-RNA are increased and levels of 20S rRNA are reduced PMID:11238398
- SKI2: unspecified, classical genetics, cells have a superkiller phenotype (enhanced killer activity at 30 deg C) PMID:363683; null, classical genetics PMID:7739557; null, classical genetics PMID:9482746; 2 more
- TSR4: null, classical genetics PMID:19806183; repressible, classical genetics PMID:19806183
- DPM1: overexpression, classical genetics, significant increase in the expression of FLO1 relative two wt PMID:34482605; overexpression, classical genetics, significant increase in the expression of FLO11 relative two wt PMID:34482605; overexpression, classical genetics, significant increase in the expression of FLO8 relative two wt PMID:34482605; 1 more
- DAL80 (Dal80p): null, classical genetics, minimal glucose-proline medium, similar results also for both UGA4 and DAL3 mRNAs PMID:9171383
- RNA14: conditional, classical genetics, elevated temperature (37°C) PMID:19369424
- BMH2: overexpression, classical genetics, galactose (2%), increased induction of an ERK-type MAPK growth reporter, FUS1-HIS3, in a ste4 null background to bia PMID:33335117
- MRE11: null, classical genetics, double-strand break (DSB), the levels of AIM14 (YNO1) mRNA that are unregulated by one DSB in wt cells, are further unregulated PMID:39018963
- VPS8: null, classical genetics, upregulated less than two fold PMID:16361226; null, classical genetics, upregulated more than two fold PMID:16361226
- EMG1: repressible, classical genetics PMID:15590835
- DGK1: overexpression, classical genetics, increased expression of ERG1 mRNA using qRT-PCR PMID:32058036; overexpression, classical genetics, increased expression of ERG10 mRNA using qRT-PCR PMID:32058036; overexpression, classical genetics, increased expression of ERG20 mRNA using qRT-PCR PMID:32058036; 2 more
- CYS3: null, classical genetics PMID:33502852; null, classical genetics, up-regulation of the mRNA of four genes involved in glycolysis (HXK1, GPM2, PDC6 and GLK1) and two g PMID:38790694; null, classical genetics, up-regulation of the mRNA of multiple heat shock protein-encoding genes including: HSP12, HSP26, HSP PMID:38790694
- DCP1: null, classical genetics PMID:25071210
- STP1: null, classical genetics, unprocessed forms of some intron-containing pre-tRNAs accumulate PMID:3072476
- TRZ1: overexpression, classical genetics PMID:18463149
- KRE33: repressible, classical genetics, abundance of 35S pre-rRNA is increased; abundance of 18S and 20S species is decreased PMID:19806183
- YHM2: null, classical genetics, glucose (2%) | exponential, 3-fold increase in the levels of CTP1 mRNA relative to wt during exponential phase in glucose-contai PMID:38339147; null, classical genetics, glucose (2%) | stationary, ~30% increase in the levels of CTP1 mRNA relative to wt during stationary phase in glucose-containin PMID:38339147
- GUP1: null, classical genetics, POR1 mRNA levels are significantly higher in the null mutant PMID:30184078
- ENP1: repressible, classical genetics PMID:15590835; reduction of function, classical genetics PMID:33137177
- NUP2: null, systematic mutation set PMID:17660569
- NPL3: conditional, classical genetics, elevated temperature (37°C), increased accumulation in nucleus PMID:8045930; overexpression, classical genetics, late S | hydroxyurea (75mM), stabilization and increased abundance of telomeric R-loops in hydroxyurea-treated, late S-phase cell PMID:32026548
- YCP4: null, classical genetics, frozen at -20 deg C for 7 days, then thawed at 0 deg C for 4, increased abundance of CTT1 mRNA relative to wt after a 7 day freeze-thaw cycle PMID:35124760; null, classical genetics, frozen at -20 deg C for 7 days, then thawed at 0 deg C for 4, increased abundance of HSP12 mRNA relative to wt after a 7 day freeze-thaw cycle PMID:35124760; null, classical genetics, frozen at -20 deg C for 7 days, then thawed at 0 deg C for 4, increased abundance of MSN2 mRNA relative to wt after a 7 day freeze-thaw cycle PMID:35124760; 1 more
- HIR1: null, classical genetics, increased abundance of the 35S rRNA precursor in null mutants of HIR complex subunits PMID:23962978
- MED2: null, classical genetics PMID:33045248; overexpression, classical genetics PMID:33045248
- ALD6: null, classical genetics, glucose-containing, upregulation of GND1 mRNA in comparison to wt after 12 hours in glucose-containing media during ferm PMID:39273244
- RCL1: repressible, classical genetics PMID:10790377
- HAL9: null, classical genetics, upregulated less than two fold PMID:16361226
- TRM112: null, classical genetics PMID:22493060
- SDC1: null, classical genetics, increased steady state levels of CDC13 mRNA, which encodes a telomere maintenance factor and subunit PMID:36416860; null, classical genetics, increased steady state levels of EST1 mRNA, which encodes a telomerase subunit PMID:36416860; null, classical genetics, increased steady state levels of STN1 mRNA, which encodes a telomere maintenance factor and subunit  PMID:36416860; 1 more
- HUR1: null, large-scale survey PMID:16027361
- CDC50: conditional, classical genetics, reduced temperature (14°C), 2-fold increase in expression of CYC1-lacZ, a construct containing the native CYC1 promoter, both ra PMID:11180453; null, classical genetics, reduced temperature (14°C), 2-fold increase in expression of CYC1-lacZ, a construct containing the native CYC1 promoter, both ra PMID:11180453
- CST6: unspecified, classical genetics, increased expression compared to wild type after 90 minutes PMID:20395639
- PRP2: conditional, classical genetics, elevated temperature (34°C) PMID:6358792
- UPS1: null, classical genetics, synthetic complete glucose (SCD), increased expression of core autophagy genes: ATG1, ATG2, ATG3, ATG4, ATG7, ATG8 and ATG9, suggestin PMID:33497623
- BLM10: unspecified, classical genetics, increased expression of a filamentous MAPK-pathway dependent growth reporter, FUS1-HIS3, in the abse PMID:38560781; unspecified, classical genetics, increased fMAPK activity based on increased expression of a fMAPK-pathway dependent reporter, FUS1-l PMID:38560781
- FCF1: repressible, classical genetics PMID:16762320; repressible, classical genetics PMID:16769905; repressible, classical genetics, abundance of 35S pre-rRNA is increased; abundance of 18S and 20S species is decreased PMID:19806183
- SWT1: null, classical genetics, accumulates aberrant transcript PMID:19127978; overexpression, classical genetics, galactose induction, 5 hours, strong nuclear accumulation PMID:19127978
- CWC23: null, classical genetics PMID:19822657
- UTP14: repressible, classical genetics PMID:15489292
- HTZ1: null, systematic mutation set PMID:17660569; null, classical genetics, up-regulation of ENO2 mRNA relative to wt PMID:33395268
- DXO1 (Dxo1p): null, classical genetics, increased accumulation of the 25S rRNA processing intermediate 25S' PMID:35140172
- PNO1: reduction of function, classical genetics PMID:12736301
- CYC8: null, classical genetics, glucose medium (repressing conditions) PMID:2201902; null, classical genetics, 31-fold increase in FLO1 mRNA relative to wt cells resulting from de-repression; 66-fold increase in PMID:37566621; null, classical genetics, increased expression of SUC2 mRNA relative to wt cells and the tup1-Δ in both repressed (high glucos PMID:37566621; 2 more
- SSZ1 (ribosome-associated complex protein SSZ1): null, classical genetics PMID:20368619
- RRP42: repressible, classical genetics PMID:10734186; repressible, classical genetics PMID:10508172; repressible, classical genetics PMID:9390555
- ZUO1: null, classical genetics PMID:20368619
- SEN34 (tRNA splicing endonuclease subunit SEN34): repressible, classical genetics PMID:16188229
- BUD21: repressible, classical genetics PMID:15489292
- CHA1: null, classical genetics, 2.26-fold increase in expression PMID:33502852; null, classical genetics, 4.26-fold increase in expression PMID:33502852
- SAS10: repressible, classical genetics PMID:15489292
- VIP1: null, homozygous diploid, low nitrogen (SLAD), ~3-fold increase in the levels of FLO11 mRNA relative to wt under conditions of low nitrogen availab PMID:29939992; reduction of function, homozygous diploid, low nitrogen (SLAD), ~9-fold increase in the levels of FLO11 mRNA relative to wt under conditions of low nitrogen availab PMID:29939992; reduction of function, homozygous diploid, low nitrogen (SLAD), ~2-fold increase in the levels of FLO11 mRNA relative to wt under conditions of low nitrogen availab PMID:29939992
- PRP28: conditional, classical genetics, reduced temperature (16°C) PMID:2010088
- RGA1: reduction of function, classical genetics, increased expression of a filamentous MAPK-pathway dependent growth reporter, FUS1-HIS3, in the abse PMID:38560781; reduction of function, classical genetics, increased fMAPK activity based on increased expression of a fMAPK-pathway dependent reporter, FUS1-l PMID:38560781; unspecified, classical genetics, increased expression of a fMAPK-pathway dependent reporter, FUS1-lacZ relative to wt, in this fMAPK  PMID:38560781
- UGA3 (Uga3p): null, classical genetics, YNB proline (10mM), significant increase in the levels of ARG56 mRNA relative to wt when grown on a non-preferred nitrog PMID:40556772
- RAS2: null, classical genetics, increased expression of CTT1 mRNA in the null mutant which is further enhanced in a ras2-Δ sir2-Δ do PMID:38029141; null, classical genetics, 2.8-fold increase in the levels of YRO2 mRNA relative to wt using a lacZ reporter; largely reversed  PMID:39065219; null, classical genetics, 4.2-fold increase in the levels of YGP1 mRNA relative to wt using a lacZ reporter; partially reverse PMID:39065219; 1 more
- PHO86 (Pho86p): null, classical genetics, ACC1 mRNA level increased 1.5 to 1.6-fold relative to wt cells PMID:32462239; null, classical genetics, ARE2 mRNA level increased 1.5 to 1.9-fold relative to wt cells PMID:32462239; null, classical genetics, CHO2 mRNA level increased 1.7 to 1.9-fold relative to wt cells PMID:32462239; 11 more
- PAP1: conditional, classical genetics, permissive temperature (25°C), accumulation observed at both permissive and restrictive temperatures PMID:19369424
- ISY1: null, classical genetics PMID:10094305
- RSP5 (NEDD4 family E3 ubiquitin-protein ligase): conditional, classical genetics, elevated temperature (37°C), concommitant depletion of mature 18S, 25S and 5.8S rRNA PMID:14608372; conditional, classical genetics, elevated temperature (37°C), full-length pre-tRNA3leu also accumulated PMID:14608372
- ADH6: null, classical genetics, 10.26-fold increase in expression PMID:33502852
- XRN1: null, classical genetics, excised pre-rRNA spacer region fragments accumulate, including the 5' ETS A0-A1 fragment and a fragm PMID:9488433; null, large-scale survey PMID:16027361; null, classical genetics, highly upregulated PMID:16361226; 2 more
- RPL22A (60S ribosomal protein eL22 RPL22A): null, classical genetics, ~ 5-fold increase in 35S pre-rRNA abundance PMID:23962978
- ECO1: conditional, classical genetics, YPGal | permissive temperature (30°C), GAL2 mRNA is induced faster and to higher levels than in wt cells upon shift to galactose-containing PMID:19948494
- NOP58: repressible, classical genetics PMID:10094313; repressible, classical genetics PMID:17064667
- CEF1: repressible, classical genetics PMID:10092627
- RAI1: null, classical genetics, nutritional stress (glucose or amino acid starvation) PMID:20802481; null, classical genetics, large increase in the levels of TERRA RNA from multiple chromosomes PMID:36974034
- FKH1: null, classical genetics, alpha-factor block release, elevated levels of CLB2 mRNA at all time intervals PMID:10747051
- IPI3: repressible, classical genetics PMID:14759368
- RPL1A: null, classical genetics, significant up-regulation of CHO1 mRNA in nucleolar expansion mutants PMID:32973112
- PHO84: null, classical genetics, ARE2 mRNA level increased 1.5 to 1.9-fold relative to wt cells PMID:32462239; null, classical genetics, CHO2 mRNA level increased 1.7 to 1.9-fold relative to wt cells PMID:32462239; null, classical genetics, CKI1 mRNA level increased 1.7 to 2.0-fold relative to wt cells PMID:32462239; 12 more
- OAF1: unspecified, classical genetics, glycerol medium (YPG), expression level in glycerol is 3- to 4-fold higher than the wild-type control PMID:8972187
- PHO92: null, classical genetics, significant increase in mRNA half-life PMID:24206186
- TOR1: null, heterozygous diploid, significant increase in the expression of MEP2 mRNA relative to wt PMID:36468155
- SLX5 (SUMO-targeted ubiquitin ligase complex subunit SLX5): null, classical genetics, increased levels of SOD1 mRNA relative to wt on day 7 of aging PMID:39730145; null, classical genetics, increased levels of TRX2 mRNA relative to wt on day 7 of aging PMID:39730145; null, classical genetics, increased levels of YAP1 mRNA relative to wt on day 7 of aging PMID:39730145
- NUP60: unspecified, classical genetics, more rapidly appearing and increased post-transcriptional levels of GAL1 mRNA; less pronounced diffe PMID:35735140
- DBR1: null, classical genetics, high levels of accumulation PMID:24919400
- PMT1: null, classical genetics, significant upregulation of ATG5, ATG8 and ATG11 mRNAs; upregulation of ATG1, ATG7, ATG9, ATG13, ATG PMID:38258560; null, classical genetics, nitrogen starvation, significant upregulation of ATG1, ATG5, ATG7, ATG8, ATG9, ATG11, ATG13, ATG15, ATG20, ATG26, ATG29,  PMID:38258560
- RAD17: null, homozygous diploid, UV irradiation (180 J/m2) PMID:17874115
- RMD9: overexpression, classical genetics PMID:17194787
- NMT1: conditional, classical genetics, permissive temperature (23°C), 100-fold increase in basal activity relative to wt cells, and only minimally elevated above this at  PMID:1936988
- SLT2: null, classical genetics, expression of the FET3 mRNA is increased in the null mutant PMID:33549702; null, classical genetics, expression of the FIT3 mRNA is increased in the null mutant PMID:33549702; null, classical genetics, iron-free, expression of the FET3 mRNA is increased in the null mutant during iron deprivation PMID:33549702; 3 more

Phenotype: RNA accumulation: increased
Abundance of a specified RNA or class of RNAs.
Child terms with annotated genes: RNA accumulation: increased (doxycycline) (2); RNA accumulation: increased (furfural) (3); RNA accumulation: increased (tunicamycin) (1); RNA accumulation: increased (hydrogen peroxide) (4); RNA accumulation: increased (calcium dichloride) (9); RNA accumulation: increased (4-nitroquinoline N-oxide) (1); RNA accumulation: increased (vanillin) (2); RNA accumulation: increased (sodium chloride) (4); RNA accumulation: increased (isobutanol) (1); RNA accumulation: increased (aluminium trichloride) (2); RNA accumulation: increased (4,7-diphenyl-1,10-phenanthroline 4',4''-disulfonate) (4); RNA accumulation: increased (1,4-dithiothreitol) (1); RNA accumulation: increased (allyl alcohol) (1); RNA accumulation: increased (acetic acid) (4); RNA accumulation: increased (sirolimus) (1); RNA accumulation: increased (methylglyoxal) (1); RNA accumulation: increased (catechol) (1); RNA accumulation: increased (methionine) (1)
